Organism: Homo sapiens
Source: Harmonizome dataset MotifMap Predicted Transcription Factor Targets (part 4 of 4)
Set type: transcription factor
Association: target gene-transcription factor associations predicted using known transcription factor binding site motifs
Measurement: association by computational motif search

Genes, continued:
CAPN14, DNAAF4-CCPG1, IYD, HPS3, ARHGAP11A, FPR2, KIFBP, AREL1, RPS25, MIR4320, CCDC14, OXLD1, GBA3, MBIP, WASHC4, RAB4B, SCARNA9L, FLJ38576, FAM3B, GHDC, CELF2-AS2, CCSER2, LOC400558, ANAPC15, DNASE1L2,
NFRKB, NR1H4, QTRT2, CCDC137, MIR5002, RASD1, LOC100506207, NHERF4, SNUPN, BDP1, ADAMTSL5, OR4F13P, KRTAP4-6, RDX, CRB3, MAFF, FYN, SLC5A12, KLHL18, NKX2-5, CXorf49B, MVP, MPL, AK9, RNASE1,
RGS1, LOC148696, LARP1B, SMAD5-AS1, ACTL7B, MAPK12, MROH2B, CFB, ECE1, PCED1B, SLC1A3, ACBD7, ELAVL1, CARINH, C1QTNF2, OSBPL6, ANXA8, MTHFSD, MIR4675, BHLHE40, PRG4, AKTIP, LGALS7B, MICALL2, ALDH5A1,
ATMIN, ADCY3, MIR106A, MLST8, ATP11B, ANAPC10, SMCR8, DNAH6, LDLRAD2, ADAD2, MTCH1, RPRD1A, GPIHBP1, ANXA1, PRKAR1B, HYCC1, DISP3, LRRC37A11P, FXYD5, CAV1, MCM3AP, ETV1, GH1, KCTD19, LINC00900,
CNOT4, MED8, GSN, PLPP4, GALM, ADAM19, PLEKHS1, RCOR3, CNKSR2, SGSM2, FMO6P, KRTCAP2, ADCY1, IL3, MIR4432, GLIS2, HDAC4, RAPH1, CTCFL, MIR4299, PACSIN1, KANSL3, PRND, DLEU2, LOC339862,
NAPEPLD, RXRB, KPNA4, IQGAP2, HOXB9, PACRGL, RNF4, CARD6, GTF2IRD2, FOXE3, ADPRH, CNTN2, DGKQ, FAR1, FAM194C, MTHFR, EBF2, SIAE, S100A4, RNF41, AFAP1L1, FBXW4P1, MTARC2, NPHP3-ACAD11, RAB7A,
INPP5D, CTTNBP2NL, KPRP, MMRN2, QPRT, BATF, MIR190A, PPP1R7, MAMDC4, SLC1A2, SLC22A13, GEMIN6, ENTPD8, APBB1, ABCC5, LRCH4, CSMD3, MYO16, EMBP1, ETV5, RHOXF1, SMG5, MIR595, PGBD2, SH2D2A,
OR3A4P, LIX1, KRTAP13-4, ATL2, GYPC, GNAL, CHAC1, IFITM1, GDF9, MCTP2, OR4X1, MAML1, TMEM94, ART5, SLC5A1, LINC01546, MYRF, IFITM3, PLAAT4, MIR3914-2, ADGRG5, HIPK1, PELO, NDC80, DYDC1,
PDIA2, SNORD43, CHP2, CAMK1, KIAA1614, MEIS1, AIF1, DPYSL4, MRC2, PRRG1, LOC155060, PDLIM4, COX7A1, AQP9, RIPK3, FSTL1, EPHA3, CPLX2, DCAF6, FAM169A, MIR484, MAGED4, SHROOM4, PRKCQ-AS1, LZTS3,
ANKDD1A, MIR1915, MIR4759, FAM78A, DAZAP2, MIR4297, SNRPE, HYAL2, GOLGA2, ELFN2, RAMP1, LOC541472, CCL1, ARF5, RETNLB, BTG3, MIR514A1, AKAP6, DCDC2B, H2BC21, MIR3192, SLC6A5, RUSC1, SF3A3, RND1,
SNAP23, SCAF4, LOC100506314, MRPS15, DDC, FTO, SNRNP70, HDGFL2, C8B, BAG4, HMBOX1, MTUS2, MIOX, IVL, ERC2, AP1M1, MIR5681A, RAD51L3-RFFL, PARP12, INPP5B, POU2AF2, PRPS1, OR1F1, RGL3, MICOS13,
AHCTF1, KASH5, AKR7L, HPDL, RUNX1T1, STPG3, PSMD4, NMB, EIF2AK4, ITM2B, ADNP, PDXDC1, MUC6, PDCD2, ELAC1, PITPNM2, RIMOC1, ACSM3, LOC100996669, PTOV1-AS1, RAP1GAP, MIR495, SERGEF, NUDT22, MIR3153,
PAG1, SLC9C2, EPB41L1, OR1J1, LSM6, SMAD6, BLTP1, MIR620, CHRNE, LAMTOR5-AS1, CPSF1, CCDC50, ADAMTS12, NCOA7, LRP4-AS1, IL26, ACVR1, PCDHB13, SNORA71C, HGFAC, GUCY2EP, P4HB, MIR140, NADK, SMARCC1,
HJURP, CDH13, PSMD8, NAMA, MIR601, PITPNA, PSMA6, RSU1, ISX, JAM2, SMARCAD1, LOC101243545, MIF4GD, HHATL, BUD13, NRG1-IT3, SND1, MMP23A, SMYD1, NF2, GTPBP1, LOC648691, COPS4, ANKRD33, RBM4,
CYP2C19, CEP89, CYC1, IL13RA1, DCAF8, GGT1, ART3, JAKMIP1, ITIH4, IFT172, INTS11, CPLANE2, EML1, BGLAP, MAP7D1, MYL12A, MRPS27, HMG20A, FAM193A, CLRN1, MYO1F, P2RY2, MAN1B1, RIOK3, LOC93432,
SLC35F3, MIR4497, C5orf47, DNHD1, SIGLEC1, CALD1, MIR631, EGFEM1P, AMFR, EML3, KCTD5, GPR137B, PHF7, ARMC3, HCAR1, CXADR, BRCA2, MIR711, KATNB1, IKZF1, CA10, CASZ1, MIR3158-1, OR2AG1, MYO1H,
ESCO1, NSF, CDKN1C, PTPN14, CLIP4, PIK3CG, PHYHIPL, HSD11B1, CRELD2, MSRA, IFIT1, BIRC2, SKOR2, PCP4L1, APOBEC2, DNAJC22, BPIFB3, NCKAP1L, AAGAB, UQCC4, NFU1, CLCC1, BMPER, NOP9, RAP1GAP2,
HOGA1, KRT1, ASB15, DNAJB2, NXPH2, NAP1L3, IGFBP2, MIR647, FAM13C, HOOK3, NUP62, CRACDL, DPYSL2, DTX3L, CAP1, GABRQ, KRTAP10-9, HOXC11, CAPN13, LOC440040, AKAP14, AREG, GTF2H5, LOC644215, MIR548AA1,
BRICD5, NHERF1, DMRTA1, H4C14, MBTPS1, HBM, BARHL1, MIR4311, C15orf32, ADAMTS13, FBXO42, MDH1, PMP22, PARVB, PRICKLE2-AS2, DPF3, CRK, MIR32, KLF13, SETD5, RAP1A, DEGS1, SCN4B, LOC339975, RORC,
MIR1180, DAB2, PSMC5, INF2, C1orf122, SCAMP1, C20orf203, RERE, GJB4, IRAK1, IQGAP1, NAT8B, PPP1R12B, FKBP11, MIR4517, ROBO1, SNHG12, PRIM2, OR6N2, PCDHGC5, NID2, GARIN1A, MIR4731, RPUSD3, SMARCE1,
DZIP3, HDHD2, CD19, ODAD1, HADH, NEU1, HLA-DQA1, ABHD12B, CDCA3, NLGN3, ATP6V0A1, PRR5, SNORD110, PDIK1L, PGA5, BCL7C, LIM2, PIK3C2A, ALDOB, MIR4264, RGS14, MTNR1B, FAAH, PLPP5, MIR29B1,
CDH4, PDE2A, BEAN1, NMI, IRF3, FADS1, TRMO, SIRT2, HMGN3, LHX9, A1BG, CRYAA, SPACDR, TEX47, PIWIL4, ARHGEF34P, CIC, SLC16A1, PROSER2, R3HCC1, METAP2, PSKH1, NKX6-1, RMI2, POLRMT,
FBXO2, NRN1, CCL18, IGHMBP2, CEP350, COL2A1, OTULINL, ARHGAP42, MOSMO, ODF1, IL2RB, IDNK, NKX2-6, MAN1C1, CA7, POLR1E, PTGES2, CAND1, C17orf67, CNN3, CEP250, RBM3, MIER2, EPHX2, DDX55,
NEK2, LHFPL3-AS2, KLC2, ATOH8, PPIL2, FOXI3, NPM1, MIR548J, DMRT1, FAM236A, DZANK1, MKLN1, OR51E2, PPARG, MPPE1, DEF6, GNAT2, CAVIN2, ACOD1, PDCD6IP, RSKR, MIR1266, KIAA0894, MIR4505, ATRNL1,
MB, PHKA1, CCNJ, NEXN, MIR3155A, CDH19, AP4S1, ANXA11, MYBL1, MIR4281, CDK2, RET, PPP2R2D, MCOLN3, MAP3K14, INSL5, RHOV, LINC00615, ESRRB, PPOX, SCTR, PPP1R36, DOK1, RNH1, PDF,
MIR548G, RAPGEF3, FBH1, RAB4B-EGLN2, B3GLCT, LOC158435, NAALADL1, MAT2A, OSMR, ARHGEF10L, SAMD3, OLFM4, NCBP1, RNF175, SLC26A9, SELENOT, LRRC3B, ADGRE5, MIR4291, FAM217B, KLKB1, ISL2, RPL3, KBTBD12, GPRC5B,
MYEOV, EFCC1, ARL4C, EHF, LOC400620, TSLIG3B, PRSS8, MIRLET7I, PSMD10, PABPN1L, MAPT, CD3D, MIR4472-1, CELA3B, MIR3132, P2RX6P, CEP85, FHIP2B, COL15A1, RCOR1, C19orf47, SH3BP4, SHFL, CHGB, NUDT8,
ROPN1B, GATAD2A, CLDN10, CD6, ABCA15P, CDNF, LGALS12, LINC00487, SNORD73A, GALNT1, PVT1, ACTL6B, SAA2-SAA4, LYSMD4, ARHGAP11B, CFP, CORO1A, HOXA2, RAB3GAP1, EDDM3B, ATF6B, PPP5D1P, MOV10, CERS6, BMPR2,
LOC100128770, PSTPIP1, CASD1, PRELID1, ATP6V0D2, HOXD-AS2, B3GAT2, PDE6C, LINC00426, GUCA2B, SEMA6C, ARK2N, CDPF1, HDAC1, RAVER2, CENATAC, MIR4257, SART3, RAB22A, LMCD1, KCNAB2, B3GNT7, EPHB1, ENOX1, RPL10L,
PHAF1, DEFB135, MAB21L4, FANCE, YJU2B, PHC3, BCO2, CAMK2G, LINC02875, CGREF1, PLA2G2C, DCP1B, NEB, PPP6R3, KATNIP, BRAP, MIR5587, ASB10, NLN, ASB7, ACAP1, DONSON, CSNK1D, CSPG4, POU2F1,
LRTM1, RGS11, RIGI, CNTNAP2, CMTM7, CEP170B, C1QL3, OR2AT4, DNAJC14, LOC440600, CLDN17, MIR1253, HDC, CDCA2, CLTC, SLC22A20P, SNRNP35, EIF1, SCARNA15, ITIH2, SMARCAL1, SEMA4G, C3P1, MMP26, DIRC1,
EXOC6B, DDX50, ENHO, MIR4318, BTF3L4, H1-5, KHNYN, KCNH5, GPR157, SNORA16A, S100A14, CTSK, FOXB2, MIR548AV, RBM26-AS1, PRDM16, C20orf144, INPPL1, DAAM2, KCNH3, ANO6, HOXA6, CCDC169-SOHLH2, FOXI1, PPP1R3F,
ATF7, RAB33B, CD2, PLCXD2, SCARNA17, MET, BACE2, ACVR2B, CSNK1A1P1, OVCH2, P2RY14, DNAH10, PCSK9, GSKIP, KXD1, DEDD2, ELOVL4, AGTR1, CD22, CD81, SNX30, KIF3B, CTRB2, RUVBL1, SLC35F6,
ATP8B5P, PCDH9, RASGRF2, GUCA1C, PADI3, N4BP3, GABRE, GRK5, MTG1, MIR1284, MGAT4C, PGAM2, MIR5008, CYP3A5, CLEC4GP1, KLK7, RPP21, LOC643770, POSTN, PNRC2, CLDN1, RNF17, BMX, CSTF1, PSD3,
PAX6-AS1, LHX3, CLIP2, LINC00838, MYO7A, EPC1, MED27, GNA11, PHKB, LST1, GDA, METAP1, SMAD2, MYH11, MTMR11, GABBR2, KLHL41, MIR4289, MOS, LOC653160, INPP4B, GATA1, LYPD6, SNORD75, LEF1,
NRIP3, RNU6-31P, DNAH1, HAPSTR1, MACROH2A1, ANKRA2, SLC17A4, KLK12, OR10J3, N4BP1, SLC5A11, CDKL3, EIF4G3, DCLK1, MC4R, LOC100129931, IRF8, CALML4, LOC153910, PCYT1B, RNF2, MIR122, ACOT9, LOC388942, EXOSC2,
MRPL24, CFAP73, OTX2, COL8A1, RNF126, RAB31, GZMK, CXCR6, PFN2, FAM181B, PPP4C, ARHGAP22, MATCAP2, DECR1, BRSK2, CABIN1, BCL2L10, MAP3K2, LOC392452, IL16, VCF1, MIR4450, HIP1R, AP1S2, PHKG2,
NTRK2, PM20D1, GRIA1, FIMP1, AGR3, NOMO3, RUFY2, EIF2A, ENAM, SHC3, NCOA1, CEP78, CASC3, CYP17A1, HIF3A, PGAP1, NEK10, MIR2909, KCNIP3, AP3S1, CRTAC1, E2F5, ANKS6, LZTR1, FCGR2A,
CASP14, GGT5, DPP7, MIR124-3, MIR4746, MYB, GPX1, MIR5010, DDX17, LDLRAD4, FLI1, C16orf86, ADCK5, CUL7, CA14, CYP26B1, FMNL3, FMNL2, MIR183, ASCL2, LMO4, KDM3A, LY6G5B, MIR3177, FAM163B,
HTR4, BCOR, PLBD2, CSPP1, MLF2, MAB21L3, CMTM5, ADRA2C, MIR4439, ATP8A2, PFKL, LYRM9, IQSEC2, NPAS2, OTX1, SASH3, JMJD7, FLYWCH2, PDZD7, LARP1, IFRD2, CDH20, IQCF1, ARFGAP1, BORCS5,
ARL16, ADAMTS15, PRRT1, DDX42, IGF1, ITGA9, SLC9C1, SWINGN, SNORA15, NCAPH2, PAXBP1-AS1, BEX1, ARHGAP45, MON2, MIR4797, SLCO1B3, GPR17, MPZL3, MNT, GLRX5, APOBEC3C, GRM7, SLC9A2, KCNA1, CPZ,
ARHGAP19-SLIT1, BZW1, AOC2, MOB1B, MIR550A1, PXDC1, CCL15, ANK3, ANKRD55, HAND2, CHPF, CYP4A22, F11, FLCN, LOC389705, SNRPN, SEPHS1, MIR4435-1, CYB5R1, RBM33, FAM222A-AS1, H4C1, RBM42, LOC554206, MIR548D2,
GPSM2, NTPCR, LOC100505841, HHEX, PTPRZ1, PDE6B, SFTPC, OR5D14, MIR3936HG, NSMAF, ADD2, PMAIP1, DPY19L3, SCAMP4, APOE, MIR340, LINC00470, HEXIM2, CDR3, KIAA1656, GOSR1, CARS1, ARHGEF37, ONECUT3, DCUN1D3,
CRCP, CLDN14, PKD2L1, SLC11A1, CYP2F1, COL27A1, SNORD67, C4BPB, MAN2C1, CDC6, POLK, GRTP1, FFAR3, LOC100862671, NCR2, FTL, RBFOX1, RTP2, PHF23, POLR3F, SNORA64, HCRTR2, EPHB6, KRT77, PVALEF,
MINDY4, FAM180A, CSHL1, FAM225A, KLHL29, MIR5088, ADAMTS9-AS2, GDPD5, CLIC4, GLIPR2, CYP2A6, LOC285629, PTX4, ERCC2, ARL2-SNX15, GBX2, POFUT2, HTATSF1, MIR4674, GPRIN1, CPSF7, EDF1, CHD2, IK, AHCYL1,
PUS3, MICOS10P1, SMG9, MIR2114, CD164L2, CISD2, HAO1, LOC100288123, S100A1, PAK5, LINC00598, HOTAIR, MRPL15, CD58, NPEPPS, SGPP2, MRGPRG, MSTO1, RALB, RFC1, MBOAT1, APOA4, AIFM3, CASTOR1, ENTR1,
SLITRK5, CRIP2, PRICKLE2-AS1, CHD7, METTL2A, ITCH, IP6K1, ARAP2, ODAD2, ALPL, SLA, HTR2C, SLC12A2, PNPLA8, HAT1, ARMS2, KCNN1, PEX14, LPCAT4, LINC00904, KRTAP9-8, MID2, LINC00856, DOK4, BAIAP2,
PIM1, PIAS4, RHPN2, LIPE, OR4D6, SH3GLB1, LINC00593, MAK16, CCDC13, IL1RAPL1, CHST10, PAIP2, MIR1-1HG, PAPPA, IL31, RFX1, PDE1B, ATXN7L2, SHANK1, BASP1-AS1, B4GALT2, RFC4, NOSTRIN, APBA3, GTF2IRD2B,
PCDHAC1, RUSC1-AS1, LAMB4, HERPUD1, GNA13, LSMEM2, MYL10, H2AC25, MIR3677, FCER2, PPIC, DDIT4, KRTAP20-3, FABP9, EVX2, KRT74, PEX13, PKHD1L1, EXOC6, MSH3, RAB44, MIR4306, FHL5, OR4A47, HTR6,
PRPF40B, INTS9, RALA, ELP2, MIR338, LINC00482, CRYBA2, NKX2-1, KCNJ3, HNRNPK, NYAP2, INTS12, RAB9B, MIR4661, SMIM11, PSORS1C1, CRABP1, FAM53C, KLF6, PEX39, MLXIP, ABI2, DUSP10, SNAP29, CLTCL1,
RNF11, PTPN23, CDH15, OR1K1, OPALIN, FAM241B, ANO10, SMIM1, MIR581, MIR4534, BTBD17, PAPLN, SLC39A1, LCE3B, ERVMER34-1, LOC284865, LAMA2, CRY2, EZR, KIF13A, LINC00951, SLC12A8, PSMB7, C1QL1, LINC00536,
PDCD4-AS1, RABAC1, LARS2, SNRPD3, ANAPC11, DSE, TLNRD1, CLN6, MIR5003, RASAL2, GJB2, PALM2AKAP2, CATSPERT, CROCC, CACTIN-AS1, APOLD1, DDO, POLE2, ATRIP, MIR374C, LINC00326, PAPOLG, ITGA1, NIPAL2, LINC00678,
SCNN1A, OSER1-DT, GATM, CIMAP1C, FOXF2, MCM4, MESTIT1, CLEC17A, CALCRL, RAB33A, PES1, NDRG4, CD86, MDN1, MAEA, GTF2A1, LOC286114, CASQ1, NUDT9P1, BCAS3, TOGARAM1, NOL6, ADAR, REG3G, PTPRJ,
CHSY3, NRIP2, SLC29A1, ANKRD34C, SLC15A1, EBF4, GSDMB, PRMT8, NOC3L, GRIPAP1, NR1I3, NACC1, MYOM1, KRABD1, PHLPP2, DLG2, RPF1, KCNH8, IMMT, SEMA6A, PGBD5, PSMD13, MYO6, CDCP2, BCRP3,
MS4A14, TOP6BL, ACSF2, BEST1, MIR575, MPP7, CSNK2A2, CES3, GLYCAM1, LOC339166, MIR129-1, BAG6, MIS18BP1, VPS35L, DHX8, RBL1, LEPR, HK3, ARL6IP5, CIB2, LEF1-AS1, FES, PIANP, DUOXA2, NEK3,
ROGDI, ADGRG6, SNORD61, FOXC2, PNO1, MRPL37, SMC6, LINC00544, RP2, FGF5, LRFN3, MIR598, CASP12, SIPA1L1, CDH5, DNAI1, MIR4780, DERL2, COPE, SLC43A2, SKOR1, MYH3, CMAS, RPAP2, BLOC1S3,
HP1BP3, LINC00353, RFFL, C2orf15, IGFBP7, RBM25, PDPK1, MIR921, A1CF, SCAPER, RNF216-IT1, LAMTOR4, MCM9, COL1A1, NTHL1, PLEKHG6, SHTN1, CASKIN1, SMPX, MUC5AC, MIR5687, CPT2, NPFFR1, HSD17B2, LOC339593,
PIAS3, SFTPD, ARMC9, PTGES3L, NOC2L, SERTAD4, MED21, AUH, MADCAM1, OPN5, LACRT, CACNG4, EXOC3L1, DUOX1, ROBO4, S100A6, CCM2, CEACAM5, FBXO3, PODNL1, MIR543, CFDP1, NCAPG, ADAMTSL1, SLC2A6,
MIR3182, SGK3, CLLU1, CIMAP1A, PREX2, LYRM1, SLC4A8, CD3E, CDH3, ECPAS, KRT31, ALS2CL, CLDN2, PERP, KIF1C, NEDD1, HSD17B14, EYA1, F2RL2, KIF4A, CTSA, PPP3R1, PRDX6, NPAS3, LOC100506713,
AADAT, CRISPLD1, NECTIN4, RPP38, NDUFB2, EGLN1, DEFB113, RAB3A, MIR379, OR2S2, LRRC30, FAM174A, NAPA-AS1, GJD2, LOC90834, MMS19, SAMD4B, KIAA2013, LCE6A, IL17RC, NUDT10, PGD, CNIH2, PFKP, B2M,
SLC33A2, CEL, MRPL34, DLGAP1, MAPK11, DPM2, LCN2, FAM229B, FRMD5, SHISA9, KIRREL1, MBP, ID3, NCR3, JAZF1-AS1, LRRC37A2, EVA1C, MIR134, ADIG, BIRC3, ANGPTL5, L3MBTL4, MYL9, ITGA8, ASB17,
FOXP4, KCND3, PMS2P4, ATP5F1E, PHLDB2, IQCH, PLN, C22orf31, ROBO2, DOCK3, PROX1, MNMIP1, GTF2E1, NUP58, RHBDD3, IFI30, MKX, SCD, SNORA71A, IL6ST, EVC2, MIR22HG, PWP1, PHKA2-AS1, DIP2C,
NEUROG3, HTR1E, CCDC61, MIR3196, SLC2A1-DT, ERBIN, ACTR1A, AMPD2, HARS2, MIR101-2, RALGPS1, TMT1B, ARG1, ITPK1-AS1, KIF3C, LZTS1-AS1, RAP1GDS1, CACNA1C-IT3, CLDN5, LOC283710, ASIC2, CTRB1, KDM2B, H2BW4P, CAPN8,
PCNX3, CHD5, ADAMTS4, OVOL2, KRT5, REEP4, ARL2, SLC35E2B, GTF2E2, LTV1, MIR4787, HOOK1, DBH, EEF2KMT, SLC25A45, GPR142, CPB2-AS1, PLS3, MIR659, SEMA3C, RMST, PIGC, AGBL2, MAPK8, RINL,
CPED1, FKBP14, FAM114A1, MIR1470, CD40LG, MED15, KIFC1, GTF3C1, ATF7IP, MIR182, H4C11, CDK2AP1, IPO9, ACTA1, LINC00307, MIR4470, IMPDH2, KRT8, PKP1, TENT4A, GPR179, BAIAP2L1, PIGW, PROB1, LOC728819,
RANBP17, FLRT2, GALNT3, CNTN1, ACSS2, MIR4456, OSBPL3, CEP41, MIR1-1, GAD2, SNORD82, MIR34B, KRTAP19-4, CTDSP1, MALSU1, ARL14EPL, SLC32A1, GUCA1B, LINC00320, MGAT1, CEP57L1, SNHG7, GPR151, PDZRN4, NRXN2,
GPATCH2L, DRC7, SVBP, MCHR2, KIF23, GLCCI1, CASP8AP2, RAP2C, EGR4, NOMO2, HARBI1, KIF21B, COG4, MRPS5, PCDHB2, TASOR2, C8orf58, LRRC14B, ALPK3, SIDT2, CAMKK2, LMOD1, DGKH, FAM167A-AS1, ALDH6A1,
LHX1, SLC35H1, HSP90AB1, MIB2, EHD4, AFDN, CSRP1, ATAD2, CASC2, PLXDC1, ROR1, KIFC3, RAB12, NISCH, RBX1, MMP17, FAM180B, MPPED1, GXYLT2, NFIC, NEUROG1, GOLGA3, FER1L6-AS1, ERG28, HIGD1B,
LGALS1, P2RY4, EFNA1, AANAT, PHF6, ATP5F1C, RDH13, IER3, ANP32E, IVD, PLOD3, EMD, MIR621, IQGAP3, SCIMP, SLC2A8, SCG5, ALG8, NUDCD1, TMEM273, PAFAH1B2, NFATC2, GCA, LINC00840, NSFL1C,
GCLC, ARX, IL13, ARHGEF7, IDH3A, FAM226B, CACNA1G, INSRR, MYBL2, MGC16275, RFLNA, BCDIN3D-AS1, RAP2B, GABRA5, LIPN, BRCC3, MCOLN1, GREB1L, SMIM12, SPMIP3, LAMC3, PLAT, CDK11A, CYP1A2, PAX8,
LOC100507384, FMN1, DENND11, LY96, ICOSLG, SLC44A4, DDR1, KRT26, CP, HACD2, MIR4781, ABCG4, LIN37, HSPBAP1, SH3RF1, CSMD2, GALNT11, DPYD-AS1, PPP2R1A, FOXP1, FAM193B, MIR9-3, SLCO3A1, PHLDA3, PIP5K1C,
SLC25A19, OLMALINC, PCDH8, MIR3202-2, WDR97, CNOT1, PRPH, MAN2B1, MIR5191, MAGEB18, ESR2, ANKRD9, MIR4764, CDKL5, ARSI, PRLR, HYDIN, GPC4, CXCR3, PHF21A, CALHM2, ARID5B, AHNAK2, CHRNA4, CDC42EP3,
MXI1, SNORA22, LOC388813, LRFN5, ARFGEF2, CHN1, MICA, NR4A1, MIR4423, TAFA5, GLYAT, NDUFV1, GINS2, PDE7B, LTAP1, LRP11, DCAF7, NUP85, IGDCC4, ANO8, SMIM2-IT1, RSRC2, EGOT, C14orf119, PRDX1,
RNU6-16P, NEBL, SNORD19, PTH2R, GBGT1, CA2, CHRDL2, GDNF, RBSG2, NDUFA13, SCN7A, DIP2A, SAYSD1, GFRA4, HLTF-AS1, HOXA4, MUC17, PPIF, CLDN4, NUP37, CPO, KCNIP4, LRRC43, SLC24A1, KCNJ16,
NPM3, LOC100128593, GFM2, BAD, EIF3H, ADARB1, SELENOW, SNAP91, PPP1R12A, CNST, DISP2, LAMP5, HIPK3, ELAPOR1, NUDT19, CRYGD, GPR45, GPRC5C, LYAR, SLC44A2, PATZ1, MAN2A2, SERPINB13, FTHL18P, LIPG,
NR0B1, LRRC26, FAR2, SLC27A2, ATG16L1, BFSP2, GPR137C, SLC26A10P, ATP5MC1, RPL23A, SEC24A, ALG14, ASAP3, CYP1A1, CBX2, POLN, GRIA2, SLC28A3, SLC49A4, DRC3, ALOX15P1, HPSE2, C20orf141, HBP1, C1QTNF1-AS1,
PPM1A, CDH22, EGFL7, KCNJ14, KRT35, PRSS50, LOC100130075, GAPDH, SATB2-AS1, SHH, GPHB5, MAN1A1, ADH7, RASSF7, HSPA12B, RNF111, ADA2, SDC1, MIR323B, SLIRP, GLI1, H2AC14, MIR185, SLC7A4, HSPG2,
RNF19B, MAPKAPK2, SNORD112, DLX6, MIR4251, CLASRP, GDE1, CMTM2, FANCD2, RAPGEF6, INPP5E, LINC00606, CWC15, LIN28B, PIGH, DCAF12, CASTOR3P, IFI27L1, IQCF4P, GRIK3, PVRIG, DISC1, CIP2A, CA12, MIR675,
CD247, SND1-IT1, MEN1, OSBPL9, PDLIM3, CLK2, MST1R, FAM120A, COL18A1-AS2, COX6B2, RASGRF1, HSPB2, COPS9, TSBP1, MYC, MANCR, GRXCR2, CREB3L4, OLFM2, RGS3, MIR193A, OR10Z1, ANKRD42, SDE2, CASP16P,
PRR14L, DEPDC7, MIR4253, PAX2, SNORD56, MIR1203, OPLAH, CCND1, PDZK1, GPAA1, ICAM4, ABCE1, IL1R2, POLR2M, PRDM5, B4GALNT1, MIR1256, DANCR, F2RL1, INO80C, MACROD1, SCARA5, ELP6, PATL2, HOXA9,
ATF2, CTSW, HAUS6, AKT3, CLCF1, GPC6, KIRREL3-AS2, GTF3C4, FRAS1, LGALS4, SNORD90, C17orf78, SLC25A4, PLA2G6, HTRA2, LOC643923, SNORD95, PTPN6, PPHLN1, GLIS3, C3orf18, DEXI, OTOP3, ANTKMT, SCOC,
SIX2, AP5Z1, SIRT6, CENPP, GGNBP2, MIR126, CCDC12, SDS, ETHE1, AHCYL2, NAALADL2, MIR493, GPS1, LHB, SNORD1B, B3GNT2, NUP62CL, MIRLET7D, MCU, DNAJB5, PIP5K1B, MIR4314, HUWE1, BLTP2, A1BG-AS1,
MAP7D3, SAA1, FAS, AGPAT2, PGM1, KIF24, MGST2, AKT2, CARMIL1, ATN1, C1orf94, PRPF18, SEC31A, MYL4, RAB32, PSMD6, ABITRAM, NEK6, DKK3, POGK, ALG3, MIR149, PPP1R2C, FHIP1A, MT-TA,
ADCY10P1, AGBL4, KBTBD11, SNORA40, EIF4ENIF1, PLCB4, INMT-MINDY4, DLG5, MIR4298, LINC00474, GPM6A, CRPPA, CEND1, MT1G, NUAK2, NHLH2, NOL10, ETV2, RALYL, AMER1, CKS1B, LOC100505666, RNF144A, LRRC20, SLC25A43,
CFAP68, FAM47E, SNAPC3, GUCA2A, MIR4720, NAV2, ESF1, NR4A2, CILP2, DDX11, OR51E1, HCRT, SNORA53, SMARCB1, ITGAD, IRAG1, SLC30A1, ENSA, NAA30, LIMD1, ACSM2A, IGF2BP2, MRPL21, KMT2A, RBFOX2,
S100B, SNORA11B, INSIG2, ATOSB, DAGLA, HELZ2, LUZP1, ENDOD1, LINC00583, H4C3, MIR4451, FATE1, COLEC10, PELP1, MIR5047, OGFRL1, ENO4, CCDC178, LIF, MAOA, CWC27, BOD1, MMACHC, KRT84, DNAJC27-AS1,
CGB3, DKK4, NXT1, DDX19B, DUS3L, RPAP1, RRBP1, DDX25, RBPJL, PDIA3, KRT4, HSD17B8, RASAL3, ITPR1, FGD1, DGKB, MIR4667, AOAH-IT1, MYOG, CXorf65, ESRP1, APBA2, RAB15, GCDH, KCNE4,
PPP1R9B, LTA4H, IGSF8, SDC4, COQ2, LYST, DEFB133, NOD1, CNTNAP1, NPY6RP, MTX1, LOC100130476, LOC100294362, EEIG2, CCNB3, MT1A, SLC4A1, CBFA2T3, EVA1A, DIABLO, NDUFB8, TMEM8B, KLF8, KRT75, MIR548C,
CCDC190, KRT8P41, COL25A1, CIMIP1, MTIF3, DNAJC2, ATP8A1, DNPEP, MSH5-SAPCD1, CLIC3, MRM1, FAM209A, PLD4, LDB1, AMD1, LOC100287792, LCN8, PRSS33, MIR545, CABLES1, NUP205, MED26, MIR202, GCNT7, LGALS9C,
EPN2-AS1, HYAL1, DLGAP3, BAP1, SLBP, FOXJ3, LOC100996291, RHBDF2, OXCT2, KRTAP3-2, BCORL1, FAM228A, RASSF3, EIF3B, CBLN2, MIR3141, MEMO1, ERBB3, RESP18, CDS1, MYO18B, MAP3K20-AS1, LGALS3BP, ART1, KLHL40,
OVGP1, MAGEB6, COG3, HM13, SLC30A8, PIGQ, CBX1, CASP4, MOSPD1, RLN2, AMELX, NALF2, HNRNPD, DPH1, PIK3AP1, PLCB3, CCDC17, PPP1R13B-DT, OTOA, GSX2, ATP6V1G1, MVD, CARD9, DSTN, ARHGEF10,
NHERF2, DIAPH3, CBFA2T2, AFG3L2, PLEKHB1, MRPL1, OR4C13, LINC00359, MS4A10, PRKAR2A, SNCB, DMAC2, CD300LG, DIRAS3, EVA1B, OVOL1, LOC283070, RWDD1, CYP46A1, COL4A6, DUOX2, CAPN5, PRSS16, PLCG1, SEC23IP,
POLR1A, NICOL1, SIGLEC15, CSRP2, IL32, DNAJC13, IPO7, KCNQ1, LOC646626, QTGAL, LINC00311, FCRL6, RIPOR2, CMC2, PTPRE, REXO1, KIAA0513, ACBD4, MTFP1, JKAMP, LTBR, PIK3C3, KANSL1L, CHMP7, SNORC,
GMFG, HNRNPUL1, ROS1, NME9, H1-1, SLC39A2, DNAJA1, MAX, RAPGEF1, HCFC2, SLC71A1, SMARCA1, NXPH3, MIR96, FEZF1, ID2, DLGAP4, RAI1, GTF2H2C, OPN4, SLC25A42, INCENP, CYB5D2, SNORD114-22, ABHD14A-ACY1,
RANBP3L, SH2D5, EFR3B, FAAP24, SMURF2, MIR1229, MOCS2, NRBF2, CDK11B, POP5, SLC40A1, PRR16, PDLIM2, KRT42P, CPNE2, SGTA, PRAMEF12, KLHDC7A, SLC35E4, PAM16, OR10W1, NRXN1, FAM135B, BSPRY, PARP6,
KLK1, ADK, CTLA4, METTL23, NEIL3, LCE1D, RAB5C, BUB1, MIR548K, GOLGA1, GGN, ACTL10, RUNX3, MIR4680, GALK1, MIR548AS, CACNB1, SBK2, GFOD2, MIR4632, LIPH, ANKRD34A, MED30, NVL, OTUD3,
MIR5188, GRIK1, KRTAP9-6, ACTR3C, EMP1, ETNK2, AMMECR1L, GNS, RTN4IP1, DBH-AS1, HLF, NLRC5, CST13P, FADS3, IKBKB, PPP6R1, SERP2, MIR548F2, PRMT7, SLC2A4RG, ANKRD13B, ALX1, RASL10A, KANK1, PRPF19,
DDX39B, C12orf43, MBNL1-AS1, SNHG10, CDC27, MIR378D1, ATPAF2, ABHD13, GNE, PARD6G, ASTE1, PKD2L2, BPIFB2, MROH6, KRTDAP, KANSL1, ARHGEF5, MIR196A2, MINK1, C2, MIR4688, ADAMTSL2, CDCP1, ICA1L, IDS,
LOC100131347, LOC100286922, PIK3IP1, ALMS1, SCARNA7, GBX1, FLRT1, PBX1, CTDSPL, MIR26A2, CMIP, SLC35A5, PBOV1, SCAMP5, H2BC3, C1orf74, PCIF1, FETUB, PELI3, CDC16, C1orf220, MIR187, ERI3, LINC03040, PCTP,
SLX4, ARF3, KRT23, GRP, KRT32, EIF3K, INSIG1, MIR3179-3, GALNT14, ANXA13, SLC38A7, CLDN19, GNPTG, CYP4F8, DENND4C, WASHC2C, IL11RA, LOC286094, KIF26B, HRC, SNORD35A, RRP12, PRR11, GCSH, MIR4769,
MAEL, ALOX12, SNORA5B, COG2, SELENOV, PLXNA2, BTBD19, FOXO4, GRAMD2B, P2RX3, LDHAL6A, MIR34A, HNRNPA1P33, IMMP2L, CAPZA1, RPL11, FAM78B, SNORD117, ALDH3A2, GCAT, EHHADH-AS1, MINAR1, DRP2, SERTAD3, DNAJB4,
LRRC10, GPR153, PFKM, LRRC46, MIR4453HG, CHTOP, SNX33, ITGA3, MIR3126, SGSM3, CD44, SELENOM, NMS, RBAK, ADIPOR2, HES5, MIS12, PPID, MIR718, PRDM11, MIR4475, COMMD9, SLC67A1-AS, ENTPD4, AKAP9,
CKMT2, RIMKLB, SIM2, PCF11, OR52B4, H3C12, KIAA0930, MDFI, EPX, NPEPL1, C14orf180, IZUMO3, IGFBP4, SEPTIN4, MAPK9, DHX30, ASCC3, LOC339807, CAPS, LCP1, MARCHF11, ATP5MC3, PYROXD1, FAM13A-AS1, DPP4,
MIR548Q, SETD4, IFNA22P, CD79B, MED25, FBXW4, ARL9, ERCC6L2, ABHD10, ABCC3, COL6A1, PDXK, LOC100507462, SLC16A2, PTPN7, CDYL, ABTB2, HRH3, RAB11FIP4, GET3, H2BC1, SLC13A5, RYR2, CNOT3, LZIC,
ITPRIP, PEX11G, SBF1, MTMR4, AK4, PPP2R5D, OCRL, FNTB, PLEC, CRP, NAALAD2, CTPS1, LOC100132146, GNB1L, ATP1B1, GPBAR1, CHRD, CLIC5, NMT1, P2RX6, DGKA, MIR302B, MYT1L, DYM, PRNP,
GCNT2, ARRDC2, KIFC2, LMO7, DPH3P1, ADCY6, SEMA3G, ARHGEF17, SNORA63, NAV2-AS4, LOC400794, ADAMTSL3, NR1D1, RAB24, CDK10, LCE3C, MIR139, PKD1L1, PAX7, EFNA3, KREMEN1, ADAMTS14, PLCL1, DOC2B, CITED1,
SLCO2B1, LRAT, OSBPL10-AS1, ACAD9, OR4K2, NOXRED1, PRPS2, DNAL1, RRP1, KRTAP10-10, MYCBP2-AS1, PTPRVP, DYNLL2, LCMT2, CDC7, FGF10, PRL, CHI3L1, PCYOX1L, NEUROG2, CATSPER2, SAP25, CYSLTR2, MAGEB1, NSUN4,
GPR180, FOLR1, LLGL2, KIF15, RTTN, B9D1, LONRF3, HS3ST3B1, BAZ1B, SLC47A2, CD99L2

Gene set: Neuro D
